Organism: Bos taurus
Source: Gene Ontology annotations
Aspect: molecular function
Evidence codes: IBA biological aspect of ancestor; IEA electronic annotation; ISS sequence or structural similarity

Genes annotated directly (8):
- CCND3 (cyclin D3): enables, IEA
- CCNT1 (cyclin T1): enables, ISS; IBA; IEA
- CCNYL1 (cyclin Y like 1): enables, IBA
- CDK5R1 (cyclin dependent kinase 5 regulatory subunit 1): enables, IEA; IBA
- CDK5R2 (cyclin dependent kinase 5 regulatory subunit 2): enables, IEA; IBA
- CKS1B (CDC28 protein kinase regulatory subunit 1B): enables, IBA
- CKS2 (CDC28 protein kinase regulatory subunit 2): enables, IBA
- MNAT1 (MNAT1 component of CDK activating kinase): enables, IEA

GO term: cyclin-dependent protein serine/threonine kinase activator activity
Binds to and increases the activity of a cyclin-dependent protein serine/threonine kinase.
Identifier: GO:0061575
Parent terms: is a cyclin-dependent protein serine/threonine kinase regulator activity; is a protein serine/threonine kinase activator activity
